biotin binding
Canis lupus familiaris, Gene Ontology annotations

Binding to biotin (cis-tetrahydro-2-oxothieno(3,4-d)imidazoline-4-valeric acid), the (+) enantiomer of which is very widely distributed in cells and serves as a carrier in a number of enzymatic beta-carboxylation reactions.

Identifier: GO:0009374
Synonyms: vitamin B7 binding; vitamin H binding
Parent terms: is a vitamin binding; is a monocarboxylic acid binding; is a heterocyclic compound binding; is a sulfur compound binding
Aspect: molecular function
Evidence codes: IEA electronic annotation

Genes annotated directly (2):
- PC (pyruvate carboxylase): enables, IEA
- HLCS (holocarboxylase synthetase): enables, IEA
